Transcription factor: DOF6 (AT3G45610) (part 4 of 5)
Species: Arabidopsis thaliana
Database: AGRIS AtRegNet

DAP-seq targets, PMID 27203113, continued:
BSMT1, AT1G61400, AT1G67623, AT3G61389, AT2G34200, AT1G36060, AT1G36936, AT1G26170, ML1, AT2G13431, AT4G31660, cICDH, AT5G41120, AT1G29530, AT5G53140, GATA5, BZO2H3, AT5G50050, AT4G00320, AT3G10610, AT4G19200, RIC2, NAC053, AT5G58100, AT2G13295,
AT2G45434, RIC7, AT5G55855, AT3G07820, AT4G14390, AT5G14610, FIP1, AT4G25170, AT4G02405, AT4G08455, AT5G20670, PCK1, AT3G20898, AT2G07300, AT2G32040, STOMAGEN, LACS9, AT2G04460, AT4G33690, AT3G44955, AT4G39952, AT3G23633, NHL25, AT4G26990, AT3G59460,
SDG16, AT5G09225, AT2G23790, ABI2, CYCB3;1, AT5G06440, AT1G69140, AT2G41130, AT2G27315, AT3G27210, MIR169e, REV3, AT2G11940, AT1G65850, AT5G46070, AT4G00600, AT3G30847, AT2G20921, AT3G23860, AT5G52055, AT2G02910, AT5G47860, BRL3, AT5G48730, AT1G48730,
RECA2, XCT, AT3G10015, AT5G09620, AT3G55550, AT1G22180, AT4G10440, AT3G48240, NAC066, NAGK, AT4G18340, AT3G59750, AT1G48830, STL2P, AT2G19806, AT1G15890, AT1G08940, EXO70F1, AT5G39910, OBP2, AT2G19930, AT4G13710, AT2G41800, AT2G27710, AT4G16442,
BRH1, AT4G15061, ABCI14, AT2G24761, MBD13, MKK5, AT2G04290, AT1G70010, AT5G28200, AT3G56230, ACS7, FIM5, SD2-5, PAP17, AT1G43770, TOE2, AT5G37160, AT4G30770, AT5G47130, AT4G23770, AT1G12100, AT5G51270, SPPL2, EMB1241, ZIP7,
SYP81, VAMP711, AT5G64341, ENODL14, AT2G30160, PDCB4, AT3G43432, AT1G64880, AT3G14840, AT4G21700, AT5G08650, AGL79, SYN3, AT1G68240, MAD1, AT1G24000, AT4G12980, CYCB2;1, AT2G40660, AT4G19530, AT4G34090, AT3G61420, LBD25, AT1G72790, ABCI8,
AT2G24617, GRV2, AT1G66460, AT1G77810, AT2G13840, AT5G60160, AT5G16120, APC4, AT5G40620, AT2G23780, CASP, AT4G26210, AT1G22410, HAM3, ABCC4, AT5G28644, RCE1, AT1G58242, AT2G39000, AT1G30860, BEH1, AT1G06148, AT1G11125, AT4G05632, SOS3,
AT1G47370, MEE23, AT1G31370, XCP1, AT4G32860, AT1G11860, ADAP, WRKY53, AT4G22545, RPS17, CLE44, AT1G13195, CPK6, AT4G11810, GSTU9, ATL63, FLP1, AT2G25190, AT1G49930, AT5G49250, AT3G09120, AT1G69450, SK4, ABCB12, AT1G12250,
RRTF1, AT3G62930, MTO1, MYA2, AT5G52280, AT4G26120, AT4G39780, AT4G13130, ERF7, AT1G61255, RBP-DR1, AT1G02360, AT1G49940, AT2G06930, AT4G16165, AT1G56418, AT3G25200, AT5G50420, AT3G55060, CCB1, AT5G52020, ABCG1, AT3G57710, ERD3, MSBP1,
RAB7A, AT5G36190, RL2, LECRKA4.3, AT5G67290, AGL33, AT5G60430, AT1G51035, VIM1, BPM3, AT1G01630, AT5G54240, AT5G03600, IDD7, AT4G15830, AT2G46200, AT1G62095, AT4G37130, AT5G55010, bZIP7, PIP1C, GLR2.8, LSM3B, AT5G57610, TBL36,
AT3G44090, CORI3, AT2G18630, EXPB3, MYB97, AT3G30837, AT1G15760, KNAT7, PYL10, CCC1, AT3G12835, RLP24, AT5G59110, AT5G24430, AT1G61370, AT5G49410, NRT2.3, AT4G10060, AT5G32470, MGP1, AT4G33840, AT2G36690, PEX6, CKL2, AT2G10820,
AT5G28890, AT4G16180, emb1067, MYB73, AT5G33330, AT5G26800, AT3G48440, CIPK25, DAD1, AT1G50110, AT4G12065, AT1G30473, AT1G32250, AT3G59765, AT3G56390, FACT, AT1G07920, AT1G73650, NDL2, PGDH, AT1G70985, EMB3105, AT5G42200, OMT1, AT1G52615,
AT1G22160, ERD7, AT5G42930, AL1, AT1G60400, PIP3, OVA1, MPK11, AT1G64142, AT2G12780, LYM1, IAGLU, AT3G11600, AT1G78010, AT5G47818, AT1G05205, AT5G13760, RAN1, AT2G02520, ZF2, AT5G11840, AT3G28980, AT1G60080, LSP1, AT5G62030,
CYP705A25, AOAT2, ERF12, ATP-PRT2, FOLB2, AT3G02760, AT1G26160, AT2G10960, AT1G70110, FPF1, PRS, AT4G36840, AT2G47250, AT3G55252, FdC2, XIK, AT2G14950, EME1A, AT3G63006, AT2G24250, AT3G06330, AT5G16740, AT2G19780, VND7, AT1G67700,
AT3G28700, AT5G20580, AT1G63730, AT4G21060, AT1G50570, AT4G05140, AT5G42730, DUF 10, AT3G31915, AT4G37530, AT5G44250, AT1G19397, AT5G57720, AT3G56480, AT3G16660, AT4G03540, AT1G21960, IQD14, BBX8, UBC11, GATA3, GPAT8, FLA12, AT5G67630, AT5G61280,
EPC1, SQE6, AT4G22513, AT1G27750, AT4G30330, AT5G27750, MTO2, AT2G40910, AT4G14490, AT3G30335, AT4G18596, HB25, AT5G49260, ABCA9, AT5G06540, BR6OX2, AT1G26680, AT4G04745, AT3G45810, AT2G19940, AT2G31220, HMGB6, RABA1i, AT5G11070, EMB3003,
AT1G12672, CID9, AT3G43635, OCT5, AT3G53630, FBP, XTH32, AT4G29200, CRK2, AT1G76250, AT1G67590, NPH3, AT5G24250, AT2G32788, AT2G26340, AT5G24230, AT2G45600, AT2G31290, AT4G00920, AT5G38212, TLP10, PIF3, AT5G41380, ACLA-1, AT1G74410,
KLCR2, PME38, WNK1, GAUT12, AT5G40340, AT3G50800, AT4G35730, AT3G14200, ABCC13, NAC049, LACS3, AT5G45540, AT1G63960, AT5G43120, AT4G15840, GAE4, NMT2, Cand7, DRD1, ACBP5, GLR2.6, AT5G59270, CUC1, AT1G58248, AT3G42792,
AT5G08760, AT1G10640, AT3G22540, SUC1, AT5G43240, AT5G10890, AT3G24240, AT2G45220, AT3G32405, SKS1, AT1G03370, AT3G05050, AT5G23240, AT4G34750, AT2G25970, AT3G06870, MIR160c, IAA14, TBL43, AT2G24990, AT1G36922, AT3G07690, APT3, AT1G55430, AT1G48210,
AT5G50990, AT1G10300, AT2G05260, CAND1, NPQ7, AT1G47520, LCR33, AT5G48610, AT2G18193, AGO4, AT5G24220, BIM3, AT1G65920, AT2G36500, AT3G66654, PUM12, ROF1, AT2G36110, AT4G12432, FH6, ARF1, VEL1, AT1G07300, MEE66, AT1G58400,
AT2G28755, ATMND1, AT2G46375, AT4G11310, DGK4, STT3A, GGT2, AT4G16410, NADP-ME3, AT1G02210, AT4G34220, AT1G04171, AT3G44171, AOC2, GILP, HPT1, NRT1.7, AT2G31271, scpl10, WRKY23, AT1G29650, NRT2.2, RAD9, KAN3, PWD,
HA2, AT4G07915, AT5G15010, AT3G26539, AT1G19025, AT1G52110, MPK16, AT2G07811, AT5G06400, NF-YC12, GT72B1, AT1G18382, AT1G03590, IAR3, AT2G14730, KINESIN-13A, PME3, AT5G06560, AT1G11030, TRIP-1, AT1G65810, AT4G12510, AT3G52900, CO, GLN1;5,
ROPGEF8, AT1G06890, AT2G42720, AT1G19830, RD20, MGP3, AT3G60340, AT3G50350, AT4G18030, AT1G12070, AT1G17145, Phox2, AT3G01850, SUS3, AT4G26040, MSRB9, AT3G54040, AT3G24750, SDH8, AT2G39851, AT3G48420, AT5G38910, XGD1, AT5G02220, GH9B6,
AT4G28200, GA2OX6, SEOa, AT1G65352, CARB, AT5G42146, APG8A, AT5G40140, PP2C74, AT5G63370, AGL15, AT4G27340, AT3G06480, AT5G62890, AT4G38660, BETA-OHASE 2, AT1G09880, ACA9, AT3G27390, AT1G55380, OASC, AT3G28780, AT2G13170, AT1G43883, AT1G14210,
LD, AT5G12060, AT4G32785, AT3G16560, AT4G24430, AT3G62310, AT1G64590, AT2G16220, AT1G29195, AT5G13370, AT5G51570, AT1G71420, AT5G49120, AT4G22785, AT3G18280, AT3G07840, MSRA5, AT2G37120, MIR778, CNGC8, AT2G19240, AT5G05420, TSC10A, AT2G39420, AT3G18450,
AT5G12470, GA20OX1, AT2G05025, AK-LYS1, PUM10, COPT1, ABCB15, AT2G41810, NCED3, AT3G43436, AT1G49310, AT1G75070, AT3G13670, PERK5, ARFB1C, KIN11, SK2, ALE2, AT3G44830, HSFB4, FNR2, A/N-InvD, CNGC19, LDL3, EDA40,
AT5G65685, PGI1, BSK5, AT1G52130, DOF2, AT3G49510, AT5G01050, AT5G28894, AT5G06685, AT1G35660, ZAT6, AT2G21460, CDKB1;2, TPL, RDR2, AT1G40078, AT5G20170, AT1G43270, ATS1, BOR1, AT1G66080, MIR172d, AT3G63230, AT2G42700, AT1G78500,
AT3G58760, KNAT5, AT1G59710, AT2G23230, YAK1, AT1G11170, AT2G03490, UMAMIT17, RGLG3, AT2G15760, AT1G12938, AT4G10210, AT5G05530, AT4G19970, AT3G22970, AT3G55566, AT5G43535, AT3G53170, AT4G19110, AT5G57345, AT2G38100, AT5G17470, XTH9, FAF2, AT5G28664,
SMO1-1, ASL15, AT5G46850, PAA1, SHM4, RPL18, RHL41, pde194, AT1G04480, AT3G48900, scpl31, TRM12, MGP, CYP51G1, CYCB1;4, AT4G00270, AT3G59150, GATL5, AT3G53890, AT1G18470, OFP3, AT5G47800, RLP14, AT5G17560, AT2G28870,
JAZ3, MYB28, CSLC04, PPI1, AT3G58020, GMI1, MIR167c, AT2G36970, AT1G47380, AT4G17565, AT1G69400, AT5G27440, AT1G44180, EMB2024, AT3G54160, AT5G49430, AT3G05220, AT2G01810, AT4G37110, AT1G50732, AT5G46013, AT1G33160, AT4G15660, VPS26A, ATCSLC08,
GSL11, AT1G69210, AT1G63740, PLC5, AT5G03870, AT2G04740, SNM1, RPT4A, AT1G36420, CAMBP25, AT3G52490, PPC2, PIP1B, ALMT9, AT1G69250, AT3G61900, PIL5, AT5G53960, CA2, AT5G48680, AT5G63350, AT5G29890, AT3G30803, FLC, SPHK1,
NUP1, AT5G45920, TOP1BETA, AT1G48360, TCP1, COB, AT3G53820, AT1G53220, NAC010, FAP2, AT5G11990, PUB13, AT2G15270, RK3, FAB1C, AT2G30990, HSI2, AT4G12750, RCP1, AT2G35613, AT1G77330, WRKY65, AT5G02550, ENT6, AT5G48360,
AT3G44800, LBD33, AT5G52882, RLP44, GATA1, EMB976, AT1G69300, AT1G21286, GID1C, AT3G32445, AT1G60990, AT4G14370, AT2G22420, AT5G28642, ETL1, AT3G21920, KAC2, PPX2, AT1G80880, AT3G25233, AT1G76870, EMB2752, LBO1, MEA, MYB3R-3,
AT2G40620, ACBP1, FAR5, AT5G63500, PAP2, AT3G03700, AT2G05360, GATA13, AT1G22980, AT3G19035, CP1, AT1G34046, AT3G09200, AT5G38035, AT1G59675, AT1G25472, AT5G03330, AT3G09032, RHA3A, AT3G26110, AT3G57310, AT2G05760, AT1G42420, AT5G24200, AT3G17520,
JAZ11, AT1G08160, eIF6A, AT2G21550, AT1G72420, AT4G39790, WRKY40, AT5G33436, AT1G19880, AT3G20200, AT2G47830, TUB2, AT3G13030, BGAL9, PLA-I{beta]2, HCS2, CUC2, NAC044, JMJ18, DEAR2, DIC2, AT5G12910, IPS1, AT3G13650, AT5G67640,
AT1G11112, AT3G12180, AT3G48480, AT4G22214, BOU, AT1G33510, AT1G79130, OLEO3, AT5G53770, WRI1, CAX3, VSR6, WRKY7, AT2G13706, AT2G05845, EMB2761, KINESIN-12B, GSTU25, ABCD1, AT5G61720, AT1G76728, AT4G38050, PCNA2, AT1G76660, PKT3,
AT4G02930, AT5G14710, ATSYTF, AT3G41979, AT1G24485, CYP81D5, AT3G23700, AT4G01880, bZIP58, AT2G22805, RPS5B, AT4G09462, DRM1, AT4G03566, AT1G52180, ARK3, PC-MYB1, AT1G11820, AT4G39300, AT5G19165, AT1G04320, HDG1, CDF2, THA1, AT4G26630,
BLH3, AT1G05960, VIT1, AT2G22270, AT4G12850, AT2G22145, AT4G09700, LCR16, AT5G58540, AT5G35525, PMR6, AT3G52260, TPS3, RKP, AT1G27100, AT1G31440, CHL-CPN10, AT1G36640, AT2G05580, AT1G68585, AT1G24792, CYP71B12, AT2G18480, AT5G57480, SBE2.1,
FLA14, UNE4, AT2G27790, AT5G66260, SHM7, AT5G43390, AT5G09890, BZIP60, EBP, SEC10, AT5G44080, AT5G04460, PFA-DSP1, AGO6, EBS1, AT3G27320, AT5G11460, AT2G15010, AT1G05780, AT1G04040, APO4, RHD6, AT2G41330, AT1G48145, AT4G06489,
AT5G37340, AT3G08610, AT3G17500, CNGC1, AT2G11330, AT5G42655, AT2G43420, MYB16, AT5G49555, AT5G39090, MAP70-5, AT3G44610, ckl5, AT2G37530, ABCC3, AT1G64700, AT5G41450, AT4G16800, CYP718, AT5G55780, AT3G06760, AT2G01275, AtIPCS2, AT1G07080, AT5G50100,
AT5G62660, AT3G49150, AT5G32616, AT1G76270, AT2G17723, AIL5, VPS28-1, AT1G05710, AT5G47070, AT3G21530, AT5G46730, LCR7, AT2G26230, COL1, PP2-A15, AT1G55750, TPPI, MIF3, RAD23D, AT3G54790, AT2G34810, AT1G77885, AT3G27325, AT1G64300, AT3G49220,
EMB3120, AT3G13590, AT5G66817, AT1G29660, AT2G05600, AT1G74320, AT4G06700, SGS3, AT1G10410, AT5G33285, AT5G67265, AT4G28570, AT2G21190, ABC4, GAF1, HAC2, CYP98A9, MYB93, AT3G17380, DREB2B, AT1G66130, AT1G79510, EDA18, AT4G29030, BSU1,
AT3G23470, AT5G10946, IQD1, AT5G56990, RCAR1, AT3G44980, AT1G75360, AT3G43450, LHCB2.1, VLN2, AtkdsA1, AT3G28600, PLT2, AT4G34065, GATL10, AT1G22950, AT1G09645, AT1G64180, AT2G31110, BES1, GSL03, AT1G52000, emb2458, AT4G07790, GTR2,
AT3G50590, HXK1, SFP1, AT2G19010, AT2G10614, AT1G65760, AT1G22700, INT1, AT5G66910, AT1G24090, ABCB27, bZIP1, CYP38, AT2G30933, AT5G15845, PIP5K9, CRY3, AT2G23160, AT2G37975, ABCI17, AT3G54360, AT5G56050, MYB27, DOF4.5, AT2G22650,
UGT89B1, DPL1, ELF4, AT1G56700, NF-YC8, AT5G58495, AT1G51230, GSTU23, BMY3, MIR407, DCL1, AT1G64150, AT5G37875, CCP1, AT3G06070, AT5G26840, RDH2, AT5G07310, AT3G05320, HEXO3, LCR67, SUVH3, UPL1, AT1G24060, MAM1,
ABCB11, AT1G42816, RLP19, AT3G56250, ATSAC1B, AT5G08220, AT3G05936, AT3G55890, MS5, AT3G20395, AT3G53330, AT1G36927, AT1G71110, PHT1;2, AT2G40770, AT1G06810, AT2G07240, MYB85, AT5G22390, AT4G17098, AT4G01290, AT5G60710, FMO GS-OX4, AT5G19100, TBL41,
UGT71C3, AT4G20290, AT4G12740, AT2G24960, AT4G15690, AT3G54780, AT2G32710, AT5G29550, AT2G04870, AXL, AT3G60610, iqd21, AT5G39380, AT4G32378, AT1G36190, AT2G04440, LUG, AT2G22460, AT3G27150, MYB94, GATL2, AT2G10980, AT3G02290, AT3G24929, AT2G18162,
AT2G19160, DXR, AT4G23860, bZIP4, AT5G24340, AT1G49850, AT3G48060, AT5G24210, BGAL3, AT2G04235, HB5, AT5G28880, AT2G21310, AT4G03460, AXS2, AT4G24090, HSP60, AT4G39170, AT4G36530, AT5G50801, RHS13, PHO2, XPO1A, HAT1, ARFA1D,
AT5G20550, AT4G10680, CYP71A27, AT5G37478, CMT2, PME5, PSRP6, AT1G71810, AT5G03830, AT1G22030, AT4G23110, AT1G45000, AT1G77746, AT5G45190, AT4G08872, AT3G07290, AT3G43740, AT2G04360, CSLA11, AT4G39110, AT3G14830, AT2G10300, AT1G61360, AT3G14280, AT4G29710,
AT5G06060, AT1G78780, ICR1, AT3G63320, AT1G20360, CDC20.4, AT1G53350, AT2G07070, AT5G34833, AT5G38690, AT1G21830, AT3G04850, AT4G08869, AT4G07890, SPL15, bHLH104, AAE17, AT2G13542, AT3G25030, AT1G76620, AT2G26470, AT5G24750, AT4G12890, AT4G30020, AT3G03940,
MGT5, AT5G23575, AT2G14289, BRU6, AT5G05670, AT1G61270, PTR1, AT2G42300, AT1G16180, AT5G65980, AT5G40460, AT1G13680, AT1G43387, AT1G63200, FLU, AT2G41830, AT4G27595, AT4G17780, MAF3, AT4G36150, ABCG41, AT2G46900, AT4G23000, NMNAT, AT5G25590,
WRKY20, AT4G17975, AT2G40925, AT3G21690, AT5G35601, FRS3, AT4G03200, AT4G13040, SNAP33, HMGB1, AT1G76280, AT5G12420, AT2G17610, AT5G44578, AT2G14692, LpxD2, AT3G11402, RHS8, AT3G11210, AT3G51670, CYP81D1, AT2G13760, SK41, AT2G32310, AT5G11810,
PIRL3, AT2G01554, BAS1, AT3G39230, AT3G42542, AT1G52710, FKBP13, AT3G16175, PDE331, CARA, AT3G30220, LUL4, AT3G52500, AT4G22860, SDT, AT1G17360, AGL39, AT3G58165, AAC1, AT5G34847, AT3G51570, AT2G17442, AT1G62120, AT3G21481, ESE2,
AT1G06710, MYB87, PARP1, AT1G44674, AT3G25597, AT5G14970, AT1G19330, AT4G28811, DOT2, AT3G02340, AT2G17150, MP, AT4G29654, MBR1, AT3G06180, HDH, GLR2.9, PERK1, MAX2, STOP1, AT1G75394, ENDO3, MES15, AT1G75810, 4CL5,
CCP3, AT1G15175, AT3G61820, AT3G08660, AT3G32023, AT5G58420, SCL3, HLL, UMAMIT32, CIPK7, AT1G36210, AT1G43145, AT5G24260, PUP4, AT1G15560, AT5G50860, AT1G45231, AT2G14600, AT5G64790, LHW, FAD2, AT4G14980, AT5G60580, AT5G01230, AT5G48060,
UGT85A1, PCFS4, AT5G07685, AT3G56277, AT4G01760, LACS4, AT1G26290, AT5G10970, AT1G26773, SNX1, RHM1, AT3G51000, NHX8, TPR9, AT5G61120, AT1G07070, AT1G06420, AT2G07042, ABCB25, DTA2, AT5G59830, AT1G42710, ECB2, LNG1, AT2G34950,
AT3G13560, AT1G04090, PAO1, CMPG2, AT1G19320, AT4G29950, PP2C52, OXP1, AT3G09850, APRL6, AT5G13620, AT4G08160, AT2G28600, AT3G42433, SS1, AT5G41130, AT4G06752, AT5G01010, AT4G06646, AT1G43330, AT3G28550, PGSIP3, WIN2, ACD32.1, AT4G12275,
EXO70D1, AT3G05975, AT1G18960, AT5G22920, RABG3A, TPR2, AT1G55840, PRMT1A, AT2G17810, AT1G04680, AT2G21690, AT3G23160, SIP1A, AT4G23895, WIH3, AT4G17540, AT5G47420, GLTP1, CIB5, NRT1.9, AT2G31700, NIMIN-2, AT3G54390, AT1G05060, ENODL9,
TMK1, AT2G27420, SMZ, YSL3, AT5G10235, FUR1, RBP47C, AT3G18870, EMB3144, AN3, AT1G77680, AT1G48745, AT1G56423, AT1G67890, TIM23-1, MTHFR2, AT3G02010, AT5G05140, AT1G09195, AT5G28285, AT1G47910, AT1G02180, YUC6, AT3G60730, AT1G21090,
MRH1, ECT9, AT2G12462, IMPA-4, MTM1, C/VIF1, AT5G35720, AT4G02800, SAB, AT1G15450, AT5G42140, AT1G51870, AT4G22280, AT2G32640, GSTT1, ChiC, iqd33, PIF4, DGR1, AT2G35570, SCO1, AT5G49990, AT2G14270, AT5G23100, AT5G58900,
LAX1, AT5G52750, AT4G15775, TBL1, AT4G16430, AT2G41770, RVE2, FAO3, AT5G65495, AT2G19825, NIT1, GA2OX2, AT4G27870, WHY1, AT5G54930, SNL3, RIN1, AT2G01060, AT3G08930, AT4G06525, FAR4, AT3G07320, CIB22, GSTU4, AT5G52050,
PPa4, 2-Cys Prx B, G1, LAP6, JAR1, AT2G04036, CYP86B1, EXL7, AT2G14370, AT2G38250, MEE11, AT2G14840, AT4G34035, AT2G47200, AT5G22620, AT3G52561, ANAC087, AT3G45830, PEN3, GATA14, AT1G60095, ZML1, FAB1A, AT2G04047, ATB' GAMMA,
AT1G37000, SSL3, AT2G05560, POLGAMMA1, DRIP2, JLO, AT4G05430, AT3G14560, AT1G28100, AT3G19330, AT1G49590, AT1G52600, UBP27, PETC, AT2G14500, AT4G32475, AT2G26050, NET1D, UBP1B, MIR417, SULTR1;1, AT5G10820, AT4G30410, APL, ZAT,
AT1G55070, PSAG, AT3G43955, AT1G55525, AT5G10160, AT3G23090, AT5G56910, AT2G43945, AT1G69990, AT3G59730, AT5G49900, AT4G22160, AT1G55964, AT5G07810, AT2G29970, AT4G16748, CIB1, AT1G63080, AT4G35720, OLEO1, CB5-C, AT2G23360, OPS, Cpn60beta2, HEME2,
AT3G26020, AT5G08230, AT1G50140, AT4G08765, LSH7, AT1G74130, GATA15, MUR1, HIT3, XYL1, AT3G44790, AT1G20800, AT1G33860, LPA1, ZIP1, AT2G12646, AT2G19796, AT5G21030, AT1G32570, AT5G44565, AT1G47670, AT5G45095, AT1G54320, AT5G43460, AT4G22520,
AT5G49350, AT5G06110, AT5G62420, AT3G15680, XRN3, AT5G14600, YUC7, AT5G35560, AT3G44330, AT2G05270, AT2G40460, AT1G35220, AT3G13990, MYB100, APK3, AT4G39270, AT5G52975, BRL2, AT1G67480, AT1G19810, AT1G21327, ATJ1, AT5G56310, AT2G24545, CYP78A8,
AT1G80640, AT3G07380, AT2G47670, AT2G26390, AT4G29410, STP4, MKK7, AT3G62940, AT3G43832, AT1G06980, AT1G64050, AT2G20280, AT1G66060, AT4G23530, AT1G09280, TPR16, AT1G72010, ATK1, BSK1, IRX12, ADT4, MSH6, AT1G10900, WLIM2b, AT3G54120,
MAB1, IRE1A, ATCS, AT1G21320, CYP705A24, AT1G26610, AT2G07521, FTIP1, AT5G03130, AT1G73510, TRM11, AT3G21390, AT2G30740, AT2G34590, AT3G28690, ABCE3, MIR165a, ARR6, CYP71B20, NRPD4, AT3G27450, PUB15, LCR12, AT1G49220, EDA34,
AT4G03635, MYB63, CYP96A1, AT3G03580, AT5G12085, AT3G18940, AT3G29130, AT5G66430, AT3G43150, ALG10, CAT2, AT2G47090, AT5G42940, AT2G01990, AT3G07150, AT5G38790, RAD23A, AT1G21835, AT5G47790, SRF8, AT5G61890, AT1G58090, AT2G20330, AT2G42970, AT5G41690,
SPT, AT1G21525, AT3G22150, AT1G29240, AT1G22100, PIN1, AT4G32160, AT1G04990, APRL7, MIR166a, MSL9, PLP8, cwINV6, AT3G13040, AT5G65470, AT1G50120, FUS3, AG, AT5G65590, AT3G60490, AT3G26561, AT4G04000, AT1G34047, HB-2, WOL,
ELIP2, AT1G36622, SCO3, AT1G42530, AT5G02460, AT2G03250, AT1G57650, GXMT1, AT4G25870, MSL6, AT5G56560, HVA22F, NPR3, AT5G04730, AT5G21280, AT3G18430, AT4G40042, AT2G30780, FDH, AT4G06648, AT3G56430, DEG13, AT3G33572, AT4G09160, AT5G19257,
AT5G45200, AT1G55915, SYN2, AT5G34880, CMT1, PRK6, AT1G21010, RRC1, AT1G67190, AT2G03970, DWA3, AT2G16250, AT1G73180, LCR5, NAC077, WAT1, AT1G48970, AT1G42570, AT1G69420, AT1G29640, CYP71A14, SCC3, AT5G44760, AT2G31018, CAM8,
AT5G27850, AT4G39690, AT1G18090, AT1G74010, SPIK, AT4G34840, NCRK, AT2G38920, RIP3, AT1G33600, CFM3A, AT2G31050, AT3G42251, AT2G26500, BGAL1, sks7, AT1G23330, AT1G70990, AT1G53633, AT5G65274, ATSUV3, SERK4, AT4G09890, AT1G73890, AT1G53620,
AT1G13390, AT1G27752, AT2G47150, PRA1.G2, IQD12, TRM33, ATK4, APC3, AT4G33985, AT2G18180, AT2G03350, AT2G05330, AT4G10845, AT2G01913, PHV, QWRF2, AT4G30320, ACS5, AT3G43750, AT2G27060, AT1G18810, BAC2, AT3G62140, AT3G28243, MEKK1,
AT3G04545, AT1G06640, AT1G02020, PAN, AT5G11340, AT5G02330, AtS40-3, AT3G29797, PLP4, TIC21, AT1G25260, ML2, RH36, AT5G65925, AT3G28153, CBL5, VHA-E2, AT3G08630, AT4G23040, AT1G64572, AT1G29380, CRN, AT4G00200, NEK2, AT2G12760,
CNBT1, NHL2, AT5G47740, IQD22, CDF3, AT1G08165, CAM2, Hsp70-2, G6PD5, EBF2, AT2G41250, AT3G21410, AT5G18160, LPLAT2, AT5G42320, PHYE, AT5G25757, MPK18, MSRB8, AT2G17110, ASP4, AGC1.5, AT2G15320, AT1G13920, ABCG29,
ABCG22, AT1G10890, FAF4, AT3G29078, AT5G04267, AT4G33420, DFB, AT5G15180, AT2G46640, AT3G28420, CYP704B1, MYB84, AT2G25300, MEE29, AT1G19690, MVD1, VTC2, RFL1, SAT32, AT1G34360, TOE3, AT2G17540, BCAT3, KUP11, WOX11,
TOPP6, AT3G30843, RLP11, AT5G15680, HON5, AT5G14090, AT1G76590, FEZ, ECIP1, AT2G09900, AT5G27230, NERD, AT1G69825, AT1G70270, AT1G02370, STN1, AT5G28545, SHH2, ELF4-L2, AT4G15650, MLO7, TGG2, AT3G60180, AT5G44260, AT3G06920,
AT5G28170, ROS4, GAD2, AT3G23040, AT3G11870, AT3G51870, DUR, AT4G08280, UCP5, XTH33, AT3G43715, AT4G22290, AT5G49870, MUB6, HMT2, MYB305, AT1G26911, AT5G40250, AT3G43980, AT4G11876, AT5G14690, UMAMIT41, AT1G59725, AT4G35335, AT5G26731,
AT3G04050, YSL1, AT5G38070, AT2G40081, AT2G40820, chx28, MYB111, AT1G55960, AT2G44760, AT1G15970, FRS4, WNK3, CDPK6, AT1G41855, AT1G53060, AT5G43745, AT4G35380, NUDT18, AT5G58680, AT5G62710, AT5G12930, AT2G04220, AT5G61390, AT2G28410, NAPRT1,
AT3G60380, AT3G14172, AT3G29170, AT5G58787, WRKY18, MIR319a, AT5G35935, AT2G24690, AT3G19440, AT4G18380, AT5G48790, PDLP1, FUS5, BAG1, TLP3, MES11, AT3G06770, AT2G36370, AT5G59000, AT1G66310, HAT9, AT3G54750, AT3G50940, PARP2, AT4G27560,
SPL14, AT5G48200, AT1G33475, AT5G53030, AT1G58235, AT1G36920, AT2G05820, CYP86A4, UBC5, AT3G24730, IAA13, DEG2, AT5G14410, AT1G60010, AT1G48220, AGP21, AT5G13655, AT4G14403, AT2G25910, AT1G51970, AT4G16105, AT5G45170, AT3G12010, CYP98A3, AT5G23900,
AT3G18700, AT3G22133, CSLB06, MYB109, OTLD1, ACS8, AT5G50120, GSTU8, AT5G01660, GLOX1, AT5G14920, AT3G14970, TAS1C, AT1G77525, AT1G05740, NdhL, AT2G16270, DRP3A, AT5G40470, AT2G23300, AT5G47950, AT4G09880, AT2G26680, BGAL2, AT1G71015,
HVA22E, AT4G18815, AT1G63220, AT2G40120, AT5G49015, AT5G40270, AT1G68710, AT2G25650, AT5G35400, AT2G40233, AT5G28000, AT3G24610, NRPD7, AT1G53950, AT5G21090, AT2G21020, AT5G07580, AT3G21600, AT4G09940, CLE5, TTL1, AT3G58320, AT4G22620, AT4G07932, AT2G31930,
AT4G17420, AT5G25040, FDM1, AT1G47980, WDR55, LPP3, AT3G32160, AT3G51720, AT3G26742, AT3G27640, SRF1, AT5G19070, AT1G03820, AT5G64855, AT1G01115, AT1G13830, AT1G13570, BPEp, RLP38, AT3G04170, CRT3, UPS1, AT1G36200, AT5G65220, AT5G22150,
UBC27, AT2G41570, AT3G27420, TPPD, AT3G15010, AT5G03610, AT5G57080, AT5G38200, AT4G04360, AT1G22440, AT5G51055, AT4G35130, AT1G35200, AT3G62336, CRF10, RGF2, MAD2, AT3G58260, SDG29, AT1G28007, AT3G07310, AT1G64290, ABC1, AT3G60590, VPS54,
AT4G40011, AT1G44286, EMB1135, CNGC15, SK 11, AT4G10740, AT1G19480, AT2G16005, AT5G10290, AT5G46874, AT4G29070, AT5G65990, SETH2, AT2G23440, SULTR3;4, NHL3, p24delta5, AT1G19840, AT3G13630, AT4G16490, CPK13, CLE42, AT1G77580, DTA4, AT5G44418,
AT1G42440, SHS1, AT1G13635, AT3G16270, A/N-InvB, AT2G17880, AT5G45030, AT3G06890, AR791, AT2G33435, AT4G39240, AT2G34530, FLA1, iqd17, CNGC18, AT3G16650, AT3G03776, WRKY48, POLD4, SPL2, ESE3, AT3G11500, AT1G67280, AT1G10745, AT3G50040,
AT3G57210, AT2G24165, ABO1, AT5G11080, SON1, IMK2, EXPA6, AT1G44830, AT4G30180, AT2G12050, AT5G48660, AT3G51075, AT5G06970, TPS4, AT1G79120, AT5G66240, AT1G05675, AT2G27090, AT5G17795, AT2G38300, AT5G66180, MES6, AT2G34170, AT2G18240, AT1G25390,
AT1G63660, ZIP10, AT5G65207, AT3G55430, RMI1, LRL2, AT1G67060, TRFL10, BLH4, AT5G05840, WRKY59, ETO1, FC2, EEL, AT2G36410, SUVH7, MYB23, AT4G22990, AT4G04315, EMB2799, AT4G22850, AT5G07650, AT2G46580, AT3G27700, AT4G24550,
AT3G29577, AR781, RBP47C', AT2G33255, NADK1, HSF1, AT4G08460, AT2G28507, AT1G54260, ABF4, AT5G54145, ECH2, WAK3, NF-YB3, AT4G23670, AT1G20530, AT1G53035, MES1, B ALPHA, PAE2, AT1G43675, EMB2788, AT2G16595, AGL62, AT1G66852,
AT2G45540, UBP17, AT3G32130, IDH-VI, AT2G37810, AT4G02370, AT1G26771, ZIGA4, AT5G43403, CER10, AT2G22241, ST4C, AT3G43620, AT1G34530, CDC48B, AT5G42720, bZIP3, AT3G56540, AT4G12820, AT1G13000, AT2G33510, AT3G42680, RLP56, AT2G38510, AT1G36700,
bZIP43, AT2G23067, AT5G19900, IDH-IV, NTL9, AT5G14770, NAP, AT5G45220, MIR822, RABA4C, AT5G16450, NIT2, SBH1, AT2G43740, AT5G59662, AT1G32860, AT1G34545, AT5G03320, COAD, PERK12, ZIP3, AT3G59650, SUF4, LHCA4, WRKY55,
AT5G17270, AT2G37910, GATB, AT3G13760, MMZ2, AT3G46300, AT5G24557, AT2G14860, GlcNAc1pUT2, DEG15, AT5G43560, AT3G01300, AT2G01840, ATPI4K ALPHA, AT3G15630, AT1G76010, AT1G57850, AT1G02380, TRM23, HB-12, AT2G32850, scpl6, AT1G35980, CLO4, ACA2,
NINJA, AT2G33320, NAC032, AT3G59310, ATMAP65-6, AT1G17830, TOC64-V, AT2G22620, AT3G25640, AT4G19610, AT5G59660, AT1G21140, AT4G12130, AT4G13264, AT3G50550, CYP91A2, BGLU40, AT4G27840, LCR54, MIR399a, LSF1, AT5G15400, AT4G04655, MIR867, AT3G33151,
AT1G80960, RTFL10, AT4G29480, AT1G42460, LACS8, AT5G63460, ARFB1A, AT3G28650, AT3G46086, LCR39, AT5G49215, AT4G32295, WRKY69, AT1G60680, CYP76C5, AT5G18500, CYP97A3, APS2, KCS13, AT1G75490, ANNAT3, emb2076, AT3G08980, AT4G20320, AT3G06830
